Pectobacterium atrosepticum SCRI1043: curated Gene Ontology annotations
Source: UniProt-GOA
Evidence codes: EXP inferred from experiment; ISS sequence or structural similarity

magnesium ion binding (molecular function, GO:0000287)
- ECA0189 (D-galactonate dehydratase family member ECA0189): enables, ISS

penicillin amidase activity (molecular function, GO:0008953)
- pva (Penicillin V acylase): enables, EXP PMID:25931393; enables, EXP PMID:26707624; enables, EXP PMID:23850621

protein homodimerization activity (molecular function, GO:0042803)
- hemF (Oxygen-dependent coproporphyrinogen-III oxidase): enables, ISS

ribonucleoside triphosphate phosphatase activity (molecular function, GO:0017111)
- ECA3898 (Inosine/xanthosine triphosphatase): enables, ISS

tRNA (cytidine(32)-2'-O-ribose)-methyltransferase activity (molecular function, GO:0106339)
- trmJ (tRNA (cytidine/uridine-2'-O-)-methyltransferase TrmJ): enables, ISS

tRNA (cytidine(32)/uridine(32)-2'-O-ribose)-methyltransferase activity (molecular function, GO:0160206)
- trmJ: enables, ISS

transaldolase activity (molecular function, GO:0004801)
- tal2 (Transaldolase 2): enables, ISS
- tal1 (Transaldolase 1): enables, ISS

cytoplasm (cellular component, GO:0005737)
- trmJ: located in, ISS
- sdhE (FAD assembly factor SdhE): located in, ISS

periplasmic space (cellular component, GO:0042597)
- ugpB (sn-glycerol-3-phosphate-binding periplasmic protein UgpB): located in, ISS
- gsiB (Glutathione-binding protein GsiB): located in, ISS

plasma membrane (cellular component, GO:0005886)
- gsiC (Glutathione transport system permease protein GsiC): located in, ISS
- gsiA (Glutathione import ATP-binding protein GsiA): located in, ISS
- corA (Magnesium transport protein CorA): located in, ISS
- gsiD (Glutathione transport system permease protein GsiD): located in, ISS
- ugpA (sn-glycerol-3-phosphate transport system permease protein UgpA): located in, ISS
- ugpE (sn-glycerol-3-phosphate transport system permease protein UgpE): located in, ISS
